NAA40 (Homo sapiens): relations recorded in MSigDB transcription factor motif sets

NAA40 has its expression controlled by GFI1; MEIS1; RORA; SF1; TCF3.